Organism: Mus musculus
Source: Alliance of Genome Resources disease annotations
Evidence codes: IEA electronic annotation

Associated genes (1):
- Pomt2 (protein-O-mannosyltransferase 2): implicated via orthology, IEA based on POMT2 (Hsa)

Disease: muscular dystrophy-dystroglycanopathy type B2
A muscular dystrophy-dystroglycanopathy type B that has material basis in homozygous or compound heterozygous mutation in the POMT2 gene on chromosome 14q24.3.
Identifier: DOID:0112380
Synonyms: congenital muscular dystrophy-dystroglycanopathy with impaired intellectual development, type B2; congenital muscular dystrophy-dystroglycanopathy with mental retardation, type B2; congenital muscular dystrophy, POMT2-related; MDDGB2; MUSCULAR DYSTROPHY-DYSTROGLYCANOPATHY (CONGENITAL WITH IMPAIRED INTELLECTUAL DEVELOPMENT), TYPE B, 2; MUSCULAR DYSTROPHY-DYSTROGLYCANOPATHY (CONGENITAL WITH INTELLECTUAL DISABILITY), TYPE B2
Parent terms: is a autosomal recessive disease; is a muscular dystrophy-dystroglycanopathy type B; is a intellectual disability
